Curated gene-disease associations, DisGeNET
Organism: Homo sapiens
Each line gives the genes, then the name.

C9 -> Facial Dermatoses
GLI2, SHH -> Facial Dysmorphism with Multiple Malformations
POMC -> Facial Palsy, Lower Motor Neuron
POMC -> Facial Palsy, Upper Motor Neuron
POMC -> Facial Paresis
ZIC3 -> Facial asymmetry
POMC -> Facial paralysis
HOXB1 -> Facial paresis, hereditary, congenital
DUX4, FRG1 -> Facioscapulohumeral muscular dystrophy 1a
F8 -> Factor 8 deficiency, acquired
F2 -> Factor II deficiency
F7 -> Factor VII Deficiency
F8, F9 -> Factor VIII Deficiency
F10 -> Factor X Deficiency
F12 -> Factor XII Deficiency
F13B -> Factor XIII, B Subunit, Deficiency Of
F13A1 -> Factor Xiii, A Subunit, Deficiency Of
PTH1R -> Failure of Tooth Eruption, Primary
NF2 -> Familial Acoustic Neuroma
PRNP -> Familial Alzheimer-like prion disease
TTR -> Familial Amyloid Neuropathy, Portuguese Type
TTR -> Familial Amyloid Polyneuropathy, Appalachian Type
TTR -> Familial Amyloid Polyneuropathy, Jewish Type
GSN, TTR -> Familial Amyloid Polyneuropathy, Type IV
TTR -> Familial Amyloid Polyneuropathy, Type V
CHD7, SEMA3E -> Familial CHARGE Syndrome
CST3 -> Familial Cerebral Amyloid Angiopathy
NLRP12 -> Familial Cold Autoinflammatory Syndrome 2
RPS20, BMPR1A, SEMA4A -> Familial Colorectal Cancer Type X
HAMP -> Familial Extrahepatic Biliary Atresia
MRAP -> Familial Glucocorticoid Deficiency Type 2
ABCA1 -> Familial HDL deficiency
MYBPC3 -> Familial Hypertrophic Cardiomyopathy Type 4
PHEX, VDR, CLCN5 -> Familial Hypophosphatemic Rickets
APOA1 -> Familial LCAT deficiency
MEFV -> Familial Mediterranean Fever
MEFV -> Familial Mediterranean Fever, Autosomal Dominant
LMAN1, MCFD2 -> Familial Multiple Coagulation Factor Deficiency I
ACAN -> Familial Osteochondritis Dissecans
KCNJ2 -> Familial Periodic Paralysis
